Organism: Xenopus tropicalis
Source: Alliance of Genome Resources disease annotations
Evidence codes: IEA electronic annotation

Associated genes (4):
- epx (eosinophil peroxidase): marker via orthology, IEA based on MPO (Hsa)
- mpo (myeloperoxidase): marker via orthology, IEA based on MPO (Hsa)
- LOC105946938 (interleukin-1 beta-like): marker via orthology, IEA based on IL1B (Hsa)
- il1b (interleukin 1 beta): marker via orthology, IEA based on IL1B (Hsa)

Disease: status asthmaticus
An acute asthma that is characterized by an acute episode with a progressive severity that is poorly responsive to standard therapeutic measures, regardless of disease severity or phenotypic variant.
Identifier: DOID:9362
Synonyms: Asthmatic Crises; Asthmatic Crisis; Asthmatic Shock; Asthmatic Shocks; asthma with status asthmaticus; severe asthma attack
Parent terms: is a acute asthma
